adenocarcinoma in situ
Mus musculus, Alliance of Genome Resources disease annotations

An in situ carcinoma that derives from epithelial cells of glandular origin.

Identifier: DOID:4943
Synonyms: Intraepithelial Adenocarcinoma; intraepithelial adenocarcinomas; Preinvasive Adenocarcinoma; preinvasive adenocarcinomas
Parent terms: is a adenocarcinoma; is a in situ carcinoma; is a Morphological and Microscopic Findings
Evidence codes: IEA electronic annotation

Associated genes (1):
- Fancf (Fanconi anemia, complementation group F): implicated via orthology, IEA based on FANCF (Hsa)
